# non-syndromic X-linked intellectual disability

Organism: Drosophila melanogaster
Source: Alliance of Genome Resources disease annotations
Evidence codes: IEA electronic annotation

A non-syndromic intellectual disability characterized by a X-linked inheritance pattern.

Associated genes (12):
- al (aristaless): implicated via orthology, IEA based on alr-1 (Cel)
- Acsl (Acyl-CoA synthetase long-chain): implicated, CEA (P{PZ}Acsl<05847>|Acsl<8>) PMID:30594466; CEA (Acsl<8>) PMID:30594466; CEA (Acsl<KO>) PMID:30594466; 6 more
- Trm7-34 (tRNA methyltransferase 7-34): implicated via orthology, IEA based on TRM7 (Sce)
- Gdi (GDP dissociation inhibitor): implicated via orthology, IEA based on GDI1 (Hsa), Gdi1 (Mmu)
- THADA (THADA): implicated via orthology, IEA based on TRM732 (Sce)
- woc (without children): implicated via orthology, IEA based on ZMYM3 (Hsa)
- Trm7-32 (tRNA methyltransferase 7-32): implicated via orthology, IEA based on TRM7 (Sce)
- bnl (branchless): implicated via orthology, IEA based on FGF13 (Hsa)
- dlg1 (discs large 1): implicated via orthology, IEA based on Dlg3 (Mmu)
- siz (schizo): implicated via orthology, IEA based on Iqsec2 (Mmu)
- SRPK (SR Protein Kinase): implicated via orthology, IEA based on SRPK3 (Hsa)
- CstF64 (Cleavage stimulation factor 64 kD subunit): implicated via orthology, IEA based on CSTF2 (Hsa)

Further genes annotated to more specific terms (15):
CG1812, Klp3A, Pak, CG42788, not, hbn, Rab39, faf, Tsp29Fb, Syn, HUWE1, BRWD3, CG16865, sxc, S6kII

Identifier: DOID:0050776
Synonyms: X-linked non-specific mental retardation
Parent terms: is a non-syndromic intellectual disability; is a X-Linked Intellectual Developmental Disorders
Child terms with annotated genes: non-syndromic X-linked intellectual disability 106 (1); non-syndromic X-linked intellectual disability 104 (1); non-syndromic X-linked intellectual disability 19 (1); non-syndromic X-linked intellectual disability 103 (1); non-syndromic X-linked intellectual disability ARX-related (2); non-syndromic X-linked intellectual disability 58 (1); non-syndromic X-linked intellectual disability 99 (1); non-syndromic X-linked intellectual disability 50 (2); non-syndromic X-linked intellectual disability 9 (2); non-syndromic X-linked intellectual disability 105 (1); non-syndromic X-linked intellectual disability 1 (2); non-syndromic X-linked intellectual disability 100 (1); non-syndromic X-linked intellectual disability 90 (1); non-syndromic X-linked intellectual disability 93 (1); non-syndromic X-linked intellectual disability 63 (1); non-syndromic X-linked intellectual disability 30 (1); non-syndromic X-linked intellectual disability 107 (1); non-syndromic X-linked intellectual disability 41 (1); non-syndromic X-linked intellectual disability 72 (1)
